# GO0045956 positive regulation of calcium ion dependent exocytosis

Organism: Homo sapiens
Source: miEAA, miRWalk GO mature

microRNAs (6):
hsa-miR-106b-5p, hsa-miR-15b-5p, hsa-miR-378a-3p, hsa-miR-25-3p, hsa-miR-1229-3p, hsa-miR-155-5p
